myeloid cell development
Gallus gallus, Gene Ontology annotations

The process whose specific outcome is the progression of a myeloid cell over time, from its formation to the mature structure.

Identifier: GO:0061515
Parent terms: is a hemopoiesis; part of myeloid cell differentiation
Child terms with annotated genes: microglia development (1); megakaryocyte development (6); osteoclast development (2); erythrocyte development (19)
Aspect: biological process
Evidence codes: IEA electronic annotation

Genes annotated directly (1):
- SH2B3 (SH2B adaptor protein 3): involved in, IEA

Further genes annotated to more specific terms (25):
HBBR, HBE1, HBB, MED1, KIT, LYAR, BAP1, HBA1, DMTN, APP, HBE, SLC25A40, GP9, BCL6, HBZ, FOXP1, P2RX5, SERPINB10B, VPS33B, ABCB10, PIP4K2A, HBAD, NEMP1, NCKAP1L, HEATR3
